Organism: Mus musculus
Source: Gene Ontology annotations
Aspect: biological process
Evidence codes: IDA direct assay; IMP mutant phenotype

Genes annotated directly (3):
- Cd36 (CD36 molecule): acts upstream of or within, IMP (occurs in macrophage) PMID:15690042
- Tirap (toll-interleukin 1 receptor (TIR) domain-containing adaptor protein): acts upstream of or within, IMP (occurs in macrophage) PMID:15690042
- Tlr2 (toll-like receptor 2): acts upstream of or within, IMP (occurs in macrophage) PMID:15690042 | involved in, IDA PMID:15356140

Further genes annotated to more specific terms (3):
- Cd14 (CD14 antigen)
- Tlr1 (toll-like receptor 1)
- Tlr6 (toll-like receptor 6)

GO term: cellular response to bacterial lipopeptide
Any process that results in a change in state or activity of a cell (in terms of movement, secretion, enzyme production, gene expression, etc.) as a result of a bacterial lipopeptide stimulus.
Identifier: GO:0071221
Parent terms: is a response to bacterial lipopeptide; is a cellular response to bacterial lipoprotein
Child terms with annotated genes: cellular response to diacyl bacterial lipopeptide (4); cellular response to triacyl bacterial lipopeptide (3)
